# HOMER1

Organism: Homo sapiens
Source: Harmonizome dataset Pathway Commons Protein-Protein Interactions
Set type: interacting protein
Association: protein-protein associations from low-throughput or high-throughput protein-protein interaction data
Measurement: association by data aggregation

homer scaffolding protein 1. This gene encodes a member of the homer family of dendritic proteins. Members of this family regulate group 1 metabotrophic glutamate receptor function. [provided by RefSeq, Jul 2008] (NCBI Entrez Gene Database, 9456)

Genes (67):
AAR2, ABI3, AGAP2, ANAPC1, ANAPC10, ANAPC11, ANAPC13, ANAPC16, ANAPC2, ANAPC4, ANAPC5, ANAPC7, AQR, BUB1B, C1orf116, CCDC12, CDC16, CDC20, CDC23, CDC26, CDC27, CDC40, CDC5L, CRNKL1, CWC15,
DHX15, DNM3, EFNB2, EFTUD2, FAT1, FBXO5, FZR1, GRIA1, GRIK1, GRM1, GRM5, HOMER3, ISY1, ITPR1, MAD2L1, NEK2, PAXBP1, PLRG1, PPIE, PPIL1, PRKN, PRPF19, PRPF8, RSRC1, RYR1,
RYR2, SAAL1, SHANK1, SNRNP200, SNRNP40, SNRPD1, SNRPD2, SNRPD3, SNRPE, SNW1, STX12, SYF2, TANC1, TRPC1, TRPC5, UBC, XAB2

Link: http://www.ncbi.nlm.nih.gov/gene/9456
